PRRG1 (Homo sapiens): relations recorded in curated interaction databases

PRRG1 interacts with DCAF10 (BioGRID) [PMID 33961781]; ELAVL1 (BioGRID) [PMID 19322201]; FBXO10 (BioGRID) [PMID 33961781]; FBXO25 (BioGRID) [PMID 23940030]; GGCX (BioGRID) [PMID 33961781]; HECW1 (BioGRID) [PMID 33961781]; HECW2 (BioGRID) [PMID 33961781]; HMGCS1 (BioGRID) [PMID 19953087]; ITCH (BioGRID) [PMID 33961781]; NEDD4 (BioGRID) [PMID 19953087, 33961781]; NEDD4L (BioGRID) [PMID 19953087, 33961781]; STXBP4 (BioGRID) [PMID 33961781]; UQCRH (IntAct/BioGRID) [PMID 32296183]; WWP1 (BioGRID) [PMID 33961781]; YAP1 (BioGRID) [PMID 33961781].